Disease: sideroblastic anemia 5
Species: Rattus norvegicus
Database: Alliance of Genome Resources disease annotations
Description: A sideroblastic anemia that is characterized by abnormal iron accumulation in the mitochondria or erythroid cells that has material basis in compound heterozygous mutation in the HSCB gene on chromosome 22q12.
Identifier: DOID:0061007
Synonyms: SIDBA5
Parent terms: is a autosomal recessive disease; is a sideroblastic anemia
Evidence codes: IEA electronic annotation

Associated genes (1):
- Hscb (HscB mitochondrial iron-sulfur cluster co-chaperone): implicated via orthology, IEA based on HSCB (Hsa)
